# chr1 18883202 18897148

Organism: Homo sapiens
Source: miEAA, miRBase Cluster precursor

microRNAs (2):
- hsa-mir-1290
- hsa-mir-4695
